# Global Genomic NER (GG-NER)

Organism: Homo sapiens
Source: Harmonizome dataset Reactome Pathways 2014
Set type: pathway

Genes (34):
APEX1, CCNH, CDK7, DDB1, DDB2, ERCC1, ERCC2, ERCC3, ERCC4, ERCC5, GTF2H1, GTF2H2, GTF2H3, GTF2H4, LIG1, MNAT1, PCNA, POLD1, POLD2, POLD3, POLD4, POLE, POLE2, RAD23B, RFC1,
RFC2, RFC3, RFC4, RFC5, RPA1, RPA2, RPA3, XPA, XPC
